# hsa-miR-3914

Organism: Homo sapiens
Source: Harmonizome dataset TargetScan Predicted Nonconserved microRNA Targets
Set type: microRNA
Association: target gene-microRNA associations predicted using nonconserved miRNA seed sequences
Measurement: association by computational motif search

Genes (315):
ZNF592, TNFSF13B, IL3, MFSD6, HOXB9, NSUN6, ITGBL1, PERP, CDK5RAP2, ZNF184, LGALS3BP, EMG1, ADAM18, PRTFDC1, DISC1, WBP4, KLHL7, MGAT2, LYVE1, TMTC3, CDC7, ASIC1, MYADM, NCOA3, PGM3,
SEPTIN6, BSDC1, GTF2I, ADCY10, SPRR2G, MEGF9, NPL, FGD3, CDKN1A, CD1D, HAPSTR1, MAPRE2, FBXO31, ADAT1, YAF2, RPS6KB1, SLC22A23, MLF2, PPIE, KCNA3, GMIP, TMEM132C, SLC1A2, HTR3D, GREM1,
ANKRD46, WNT8B, YOD1, NCMAP, HMG20A, CIPC, FAM110B, GRIN2B, PRDM4, EXTL3, SRRM1, DDX10, NIPSNAP1, ZBED2, WDFY3, NUP43, BORCS8, LIM2, SLC39A3, ATF3, ADAM20, JAM3, KAT2B, PRR5L, CHMP2B,
CDC42EP1, PIK3CG, PDXP, CDKL2, MORF4L2, SCNN1B, DDX18, ARHGAP19, ZBTB5, BDP1, KRT12, POFUT1, IRAK4, PRPF38A, FAABTP, DZIP1L, SGMS2, ZPBP2, SFXN5, RSPO2, SLC4A10, CT55, GPX8, NKAIN4, LHFPL2,
MCHR2, HBB, IFNGR1, MPEG1, ATAD1, PRELP, KIAA0232, PRDM15, FGF23, CRYBA2, SRSF10, NLGN4Y, MSL1, EGLN3, WNT10B, RBP3, LAMA5, TBC1D1, ZCCHC10, ME1, PROSER1, TM9SF1, SYPL2, RNF111, NPTN,
TRIM62, SLC7A11, FA2H, SV2B, RAB43, CYB561D1, DNAJB14, ZNF483, ADORA2A, WNT16, TFCP2L1, TPRG1L, DCAF7, ISY1-RAB43, TMEM100, USP36, MYT1, ZMYND8, TRAM2, KRTAP3-2, SEC14L4, ATPAF1, LANCL1, MEX3B, TMEM80,
KCNIP4, HSPB8, MYOCD, HPSE, LCE1E, RNF103-CHMP3, CDK12, WBP1L, GNAO1, SFXN4, ATG12, ZNF697, CHMP3, PHF6, ZNF844, HOXD9, NLGN4X, STOM, EHMT2, ANGEL1, ZBED4, BCL9, GOPC, SMAD2, EFHC1,
TCTN3, GRIK2, GEMIN8, HSF5, NDST1, AGGF1, PTPRD, CFAP107, FFAR4, AHCY, CST9, CAST, ATXN7L3B, KCNQ1, C20orf202, TOMM20, IQCJ-SCHIP1, SCHIP1, ASB7, CALCOCO1, KLK11, SCD, ZFY, AVPR1A, MROH9,
ISCA1, ICE1, GTF2E2, NOG, SYN3, GJB6, USP46, PDPN, ASXL1, ABCC5, PLPP7, RELCH, DRC9, GYPE, GRIK3, ZNF611, RPS6KA5, JMY, ST8SIA5, RTN4IP1, DRG2, AFAP1, EFR3A, WBP2NL, BAG5,
TMEM185A, NEK10, ZNF829, EOLA2, EOLA1, CALCA, FOXRED2, SCNM1, FAM168B, FBXL22, OR7D2, THG1L, ALDH9A1, SRPX, DDAH1, SOX6, CDC20B, ESRRG, ANKRD23, CD40LG, TNFAIP8L2-SCNM1, SLC16A4, MOB1B, ENC1, HERC1,
SLAMF6, RBM27, FOXL2NB, TRPA1, DBN1, PRRC2B, SLC17A5, SLC2A1, NUDT19, STX3, NHERF1, VAX1, RAB3GAP1, PSMA2, GIMAP1, APOOL, SLC6A17, IRF3, MLH3, NELL2, COL4A4, PDGFRL, ZNF451, SLC25A24, SEC16B,
KLRD1, FHDC1, PRKCQ, RALGAPA2, VSX1, TSPAN16, SBSPON, PLP1, PFKM, PDE1C, VHL, EXTL1, MTMR4, XRRA1, MAB21L3, JPH3, RAB11FIP2, GPR137B, CCDC83, ITGA2, YIPF5, CDH5, TNN, SPIN3, TVP23A,
PSME3IP1, SLCO1C1, MADD, FUNDC2, HNRNPM, ZBTB21, SLC4A4, TXLNG, STX7, KLHL17, ITIH6, GGCX, CSNK1G1, CNTLN, HES7

Link: http://www.targetscan.org/cgi-bin/targetscan/vert_70/targetscan.cgi?mirg=hsa-miR-3914
